# mitochondrial DNA depletion syndrome 15

Organism: Homo sapiens
Source: Alliance of Genome Resources disease annotations
Evidence codes: IAGP association of genotype and phenotype; IEA electronic annotation

A mitochondrial DNA depletion syndrome that is characterized by severe intrauterine growth restriction, neonatal-onset hypoglycemia and liver dysfunction, mitochondrial DNA depletion in liver and skeletal muscle, and abnormal mitochondrial morphology observed in skeletal muscle and has material basis in homozygous mutation in the TFAM gene on chromosome 10q21.

Associated genes (1):
- TFAM (transcription factor A, mitochondrial): implicated via orthology, IEA based on TFAM (Dme) | implicated, IAGP

Identifier: DOID:0080337
Synonyms: mitochondrial DNA depletion syndrome 15 (hepatocerebral type); MTDPS15; TFAM-related condition
Parent terms: is a autosomal recessive disease; is a mitochondrial DNA depletion syndrome; is a hepatic encephalopathy; is a mitochondrial myopathy
